short-rib thoracic dysplasia 13 with or without polydactyly
Homo sapiens, Alliance of Genome Resources disease annotations

An asphyxiating thoracic dystrophy that has material basis in homozygous mutation in the CEP120 gene on chromosome 5q23.

Identifier: DOID:0110093
Synonyms: SRTD13
Parent terms: is a asphyxiating thoracic dystrophy; is a autosomal recessive disease
Evidence codes: IAGP association of genotype and phenotype

Associated genes (1):
- CEP120 (centrosomal protein 120): implicated, IAGP
